Cell type: Cardiac progenitor cell, Embryonic stem cell
Species: Mus musculus
Database: CellMarker 2.0
Papers: Prospective Isolation of ISL1(+) Cardiac Progenitors from Human ESCs for Myocardial Infarction Therapy. Stem cell reports 2018 (PMID 29503094)
Tissue: Embryonic stem cell
Condition: normal

Marker genes (2):
- Alcam (activated leukocyte cell adhesion molecule): experiment (PMID 29503094)
- Isl1 (ISL1 transcription factor, LIM/homeodomain): experiment (PMID 29503094)
